# Narcolepsy type 2 ORPHA:83465

Organism: Homo sapiens
Source: Enrichr library Orphanet Augmented 2021
Set type: genes associated with a disease
Resource: http://www.orphadata.org/

Genes (104):
ABI3 AIF1 ALOX5 ALOX5AP AOAH ARHGAP25 ARHGAP30 ARHGAP9 BIN2 C1orf162 CCL3 CCL4 CCR5 CD300A CD48 CD52 CD53 CD74 CD84 CD86 CIITA CORO1A CTSS CYBB CYTH4
CYTIP DOK2 EVI2A EVI2B FCER1G FCGR2B FCGR3A FGD2 FGR GIMAP4 GIMAP5 GIMAP7 GMFG GPR183 GPR65 HAVCR2 HCK HCLS1 HCRT HCST HLA-DQB1 HLA-DRB1 IKZF1 IL10RA IL16
IPCEF1 IRAG2 IRF8 ITGAL ITGAM ITGAX ITGB2 JAML LAPTM5 LCP2 LILRB1 LILRB2 LILRB4 LSP1 LST1 LY86 MNDA MPEG1 MS4A14 MS4A7 MYO1F NCF1 NCF1B NCF1C NCF4
NCKAP1L P2RY10 PARVG PIK3R5 PLEK PSTPIP1 PTPRC RASAL3 RGS1 RNASE6 SAMSN1 SASH3 SELL SIGLEC9 SLA SLAMF1 SLAMF7 SNX20 SPI1 TAGAP TASL TIPE2 TLR7 TMEM273 TNFSF8
TRAF3IP3 TYROBP WDFY4 ZNF365
